Organism: Homo sapiens
Source: Orphanet rare diseases and associated genes

Associated genes (1):
- PANK2 (pantothenate kinase 2): disease-causing germline mutation(s)

Disease: Classic pantothenate kinase-associated neurodegeneration
A rare, childhood-onset neurodegenerative disorder characterized by progressive dystonia, dysarthria, retinal degeneration and abnormal iron accumulation in the globus pallidus and substantia nigra with a characteristic eye-of-the-tiger sign on T2-weighted MRI. Classic PKAN has early onset and rapid progression and accounts for about 75% of cases.
Identifier: ORPHA:216866
Parent terms: is a Pantothenate kinase-associated neurodegeneration
